# carbon monoxide binding

Organism: Homo sapiens
Source: Gene Ontology annotations
Aspect: molecular function
Evidence codes: IDA direct assay

Binding to carbon monoxide (CO).

Genes annotated directly (2):
- CBS (cystathionine beta-synthase): enables, IDA PMID:24515102
- CYGB (cytoglobin): enables, IDA PMID:11893755

Identifier: GO:0070025
Synonyms: CO binding
Parent terms: is a small molecule binding
